Organism: Mus musculus
Source: Alliance of Genome Resources disease annotations
Evidence codes: IEA electronic annotation

Associated genes (1):
- Zic3 (zinc finger protein of the cerebellum 3): implicated via orthology, IEA based on ZIC3 (Hsa)

Disease: X-linked VACTERL association
A VACTERL association that has material basis in mutation in the ZIC3 gene on chromosome Xq26.3 or the FANCB gene on chromosome Xp22.2.
Identifier: DOID:0111766
Synonyms: VACTERL/VATER Association with Hydrocephalus; VACTERL association with hydrocephaly; VACTERL association with hydrocephaly, X-linked; VACTERL ASSOCIATION, X-LINKED, WITH OR WITHOUT HYDROCEPHALUS; VACTERL-H; VACTERL-H, X-Linked
Parent terms: is a X-linked recessive disease; is a hydrocephalus; is a VACTERL association; is a Macrocephaly
